Organism: Xenopus laevis
Source: Gene Ontology annotations
Aspect: biological process
Evidence codes: ISS sequence or structural similarity

Genes annotated directly (1):
- azin2.S (antizyme inhibitor 2 S homeolog): acts upstream of or within, ISS

GO term: trans-Golgi network membrane organization
A process which results in the assembly, arrangement of constituent parts, or disassembly of a trans-Golgi network membrane.
Identifier: GO:0098629
Parent terms: is a membrane organization
